Phenotype: decreased snRNA 3'-end processing
Species: Schizosaccharomyces pombe
Database: PomBase single-locus phenotype annotations
Description: A cellular process phenotype observed in the vegetative growth phase of the life cycle in which formation of the mature 3' end of an snRNA molecule is decreased.
Identifier: FYPO:0003598
Synonyms: decreased snRNA 3'-end processing during vegetative growth; reduced snRNA 3'-end processing
Parent terms: is a abnormal snRNA 3'-end processing

Genes whose perturbation gives this phenotype (1):
- snu2 (ncRNA): snu2-M4 (nucleotide_mutation, Not assayed or wild type, gel electrophoresis) PMID:10445882; snu2-M5 (nucleotide_mutation, Not assayed or wild type, gel electrophoresis) PMID:10445882; snu2-M6 (nucleotide_mutation, Not assayed or wild type, gel electrophoresis) PMID:10445882
